microRNA set: positive regulation of cell cycle (GO:0045787)
Species: Homo sapiens
Database: miEAA, GO Annotations mature

microRNAs (2):
- hsa-miR-26b-5p
- hsa-miR-590-5p
